Gene set: leukemia
Species: Homo sapiens
Database: Enrichr library OMIM Disease
Set type: genes associated with a disease
Resource: http://www.omim.org/downloads

Genes (78):
KDSR STAT5B TRA BAX SETBP1 LMO1 TAL2 BCR SH3GL1 KIT NF1 JAK2 KMT2A LYL1 ARHGAP26 MRTFA BRCA2 SEPTIN9 ETV6 ARHGEF12 LPP ACSL6 CBFB DEK GATA1
AMLCR2 TCF3 RUNX1 MLF1 CLLS2 NQO1 ATM KRAS ZMYM2 LALL NUP214 NUMA1 NOTCH1 LMO2 TAM CLLS4 TCL1A TCL4 RBM15 PBX1 ABL1 TAL1 IRF1 BCL3 NBN
GMPS RARA TCL1B CLLS5 CLLS3 PML CHIC2 NSD1 ZBTB16 ARNT MLLT10 MYB CLLS1 TLX1 RAP1GDS1 PDGFRB NPM1 CALM HOXD4 PTPN11 FLT3 MLLT11 IKZF1 NSD3 NUP98
ABL2 CEBPA BCL2
